Organism: Homo sapiens
Source: Harmonizome dataset DISEASES Text-mining Gene-Disease Association Evidence Scores
Set type: disease
Association: gene-disease associations from automated text-mining of biomedical literature
Measurement: association by text-mining

Genes (268):
TTR SAA1 B2M APCS LYZ SAA2 GSN MEFV APOE APP CST3 CSN1S1 APOA2 APOA1 IAPP ITM2B PSEN1 CD79A IGLV7-43 ALB XPNPEP1 OSMR IL1RN PRNP CRP
TGFBI LECT2 LPA SAA4 BACE1 SDC2 MBTPS2 TNNT2 MME TNFRSF1A ABRA MAZ TNFRSF1B HSPB2 CSTB NLRP3 FURIN RET ALPG ALPP ALPL ERCC6L IL1B AGER IL31
PPP1R12A IDE IL6 LDLR EDEM3 FN1 INS ZDHHC13 MVK CST4 PTPN13 MAG PAGE1 SERPINF2 CD44 CD68 SMUG1 TNF KCNMB2 LTF CTSB APOA4 FPR2 PLG CALCA
MAPT ADAM10 SLC30A3 F2 NPPA TACSTD2 HDX SPG7 DCN SERPINC1 YARS1 SLC3A2 CHST6 FBXO8 CTSD NIPSNAP2 SYP BGN PSEN2 PTH CHAT PLAT IL6R CRYAB UNK
CNTNAP4 CLU ACE HLA-G SERPINE2 MMEL1 CDIPT SOD2 CST6 SLIRP F7 MGAT3 LRP2 F10 F9 MMP2 ZCWPW1 MYOCD LCAT AOC2 GDF2 FBXL20 ACHE LGALS7B CD38
PGP PCOLCE NPNT DGKG MMP1 C3 CD34 VWF HSPB8 TSPO GPM6A ITGA5 CLIC6 PROS2P EARS2 LEMD1 GABPA NCSTN PTGS2 RASD2 GCG MRAP IKBKG PLIN1 PIGN
AOC3 IGHV3-30 TNNI3 TGFB1 ANO5 COLEC12 ABCA1 GTF2H1 ALLC ZNF165 HP PPM1A IGLV6-57 F8 BASP1 CHI3L2 NID1 HPR AOAH PTPRM F12 KRT5 DYSF TRPC4AP AIF1
KRT14 MID1 BCHE JAML KNG1 GGT1 FPR3 FTH1 FTL F3 SLC30A5 NPHS1 GNS ELANE PDE1B SERPINB6 OCLN DGKE SST IGKV1-17 NGF MAGEC1 NBEA DBH CASS4
CD19 BDKRB1 TREX1 KRT16 KRT1 IL31RA OSM EFNA5 ASPN CLDN5 PDSS1 MS4A6A LARGE1 MIXL1 NOTCH3 A2M NOTCH4 ECE2 EZR NID2 NOTO SRF NOS3 C1QTNF5 ATP5PF
MRC1 MEOX2 AQP1 MMP19 C1QB CASP5 ACTA1 PLCG2 POLB TJP1 MMP26 DAD1 LGMN GPC1 RETNLB CACNA1A TOMM40 GSTO1 TXNDC9 TMSB10 COL2A1 FBN1 ABCA7 CR1 CA4
AQP4 CD40LG SCARB1 MMP9 KRT7 PTK2B ENDOG NPPB PTPA AKT1 KCNJ13 NME1 ABCG8 DNTT KCNJ10 SLC18A3 CAV2 SORL1

Set: amyloidosis
An acquired metabolic disease that involves abnormal deposited of amyloid proteins in organs and/or tissues. (Human Disease Ontology, DOID_9120)
